Organism: Caenorhabditis elegans
Source: Gene Ontology annotations
Aspect: cellular component
Evidence codes: IBA biological aspect of ancestor; NAS non-traceable author statement

Genes annotated directly (6):
- vps-11 (Vacuolar protein sorting-associated protein 11 homolog): part of, NAS PMID:25273556
- vps-16 (Vacuolar protein sorting-associated protein 16 homolog): part of, NAS PMID:25273556
- vps-18 (Vacuolar protein sorting-associated protein 18 homolog): part of, NAS PMID:25273556
- vps-33.1 (Vacuolar protein sorting-associated protein 33A): part of, IBA
- vps-33.2 (Vacuolar protein sorting-associated protein 33B): part of, NAS PMID:25273556; IBA
- vps-8 (Vacuolar protein sorting-associated protein 8 central domain-containing protein;Vps8 domain-containing protein): part of, NAS PMID:25273556; IBA

GO term: CORVET complex
A multimeric protein complex that acts as an endosomal tethering complex (CORVET = class C core vacuole/endosome tethering) by cooperating with Rab GTPases to capture endosomal vesicles and trap them prior to the action of SNAREs; the complex is involved in endo-lysosomal biogenesis and required for transport between endosome and vacuole. The Saccharomyces cerevisiae complex contains Vps8p, Vps3p, Pep5p, Vps16p, Pep3p, and Vps33p.
Identifier: GO:0033263
Parent terms: is a vesicle tethering complex; part of endosome
